Adrenocortical carcinoma
Homo sapiens, miEAA, MNDR precursor

microRNAs (537):
hsa-mir-938, hsa-mir-127, hsa-mir-370, hsa-mir-297, hsa-mir-196a-1, hsa-mir-608, hsa-mir-1302-7, hsa-mir-1249, hsa-mir-103a-2, hsa-mir-570, hsa-mir-218-2, hsa-mir-1234, hsa-mir-378h, hsa-mir-224, hsa-mir-433, hsa-mir-616, hsa-mir-187, hsa-mir-3940, hsa-mir-124-2, hsa-mir-429, hsa-mir-145, hsa-mir-378i, hsa-mir-375, hsa-mir-487b, hsa-mir-511,
hsa-mir-1915, hsa-mir-642b, hsa-mir-629, hsa-mir-641, hsa-mir-10b, hsa-mir-210, hsa-mir-548c, hsa-mir-492, hsa-mir-526a-1, hsa-mir-548a-3, hsa-mir-148a, hsa-mir-378e, hsa-mir-221, hsa-mir-504, hsa-mir-3151, hsa-mir-598, hsa-mir-520h, hsa-mir-98, hsa-mir-1302-5, hsa-mir-323b, hsa-mir-192, hsa-mir-1233-1, hsa-mir-376c, hsa-mir-376b, hsa-mir-3186,
hsa-mir-128-1, hsa-mir-410, hsa-mir-615, hsa-mir-648, hsa-mir-495, hsa-mir-518a-1, hsa-mir-186, hsa-mir-550b-2, hsa-mir-1302-1, hsa-mir-331, hsa-mir-17, hsa-mir-519e, hsa-mir-142, hsa-mir-619, hsa-mir-3148, hsa-mir-642a, hsa-mir-518c, hsa-mir-16-1, hsa-mir-1233-2, hsa-mir-15a, hsa-mir-548d-2, hsa-mir-129-2, hsa-mir-450b, hsa-mir-454, hsa-mir-421,
hsa-mir-561, hsa-mir-508, hsa-mir-193b, hsa-mir-151b, hsa-mir-95, hsa-mir-149, hsa-mir-2861, hsa-mir-941-4, hsa-mir-591, hsa-mir-1323, hsa-mir-379, hsa-mir-302e, hsa-mir-3130-2, hsa-mir-320b-1, hsa-mir-650, hsa-mir-1-2, hsa-mir-448, hsa-mir-518a-2, hsa-mir-208a, hsa-mir-627, hsa-let-7f-1, hsa-mir-603, hsa-mir-129-1, hsa-mir-450a-1, hsa-mir-92a-2,
hsa-mir-548b, hsa-mir-515-2, hsa-mir-599, hsa-mir-26a-1, hsa-mir-610, hsa-mir-30b, hsa-mir-24-2, hsa-mir-27a, hsa-mir-501, hsa-mir-675, hsa-mir-188, hsa-mir-589, hsa-mir-1246, hsa-mir-105-1, hsa-mir-29b-1, hsa-mir-935, hsa-mir-506, hsa-mir-133a-1, hsa-mir-766, hsa-mir-32, hsa-mir-517c, hsa-mir-363, hsa-mir-1228, hsa-mir-133a-2, hsa-mir-1285-2,
hsa-mir-1229, hsa-mir-103a-1, hsa-mir-545, hsa-mir-153-2, hsa-mir-338, hsa-mir-490, hsa-mir-2355, hsa-mir-326, hsa-mir-933, hsa-mir-595, hsa-mir-34b, hsa-mir-516b-2, hsa-mir-122, hsa-mir-143, hsa-mir-204, hsa-mir-489, hsa-mir-374a, hsa-mir-409, hsa-mir-661, hsa-mir-510, hsa-mir-205, hsa-mir-378f, hsa-mir-1275, hsa-mir-455, hsa-mir-16-2,
hsa-mir-452, hsa-mir-200c, hsa-mir-30d, hsa-mir-328, hsa-mir-494, hsa-mir-519b, hsa-mir-199b, hsa-mir-874, hsa-mir-20b, hsa-mir-657, hsa-mir-181b-2, hsa-mir-765, hsa-mir-1471, hsa-mir-425, hsa-mir-103b-2, hsa-mir-422a, hsa-mir-3130-1, hsa-mir-378b, hsa-mir-126, hsa-mir-154, hsa-mir-106b, hsa-mir-96, hsa-let-7i, hsa-mir-23a, hsa-mir-222,
hsa-mir-593, hsa-mir-519d, hsa-mir-1909, hsa-mir-101-1, hsa-mir-583, hsa-mir-509-1, hsa-mir-7-2, hsa-mir-512-2, hsa-mir-449c, hsa-mir-19b-2, hsa-mir-150, hsa-mir-342, hsa-mir-369, hsa-let-7b, hsa-mir-130b, hsa-mir-329-2, hsa-mir-324, hsa-mir-423, hsa-mir-376a-1, hsa-mir-526b, hsa-mir-646, hsa-mir-516a-1, hsa-mir-373, hsa-mir-125b-2, hsa-mir-500b,
hsa-mir-509-2, hsa-let-7a-3, hsa-mir-211, hsa-mir-514a-2, hsa-mir-320b-2, hsa-mir-483, hsa-mir-525, hsa-mir-216b, hsa-mir-873, hsa-mir-24-1, hsa-mir-523, hsa-mir-922, hsa-mir-10a, hsa-let-7f-2, hsa-mir-124-1, hsa-mir-30a, hsa-mir-758, hsa-mir-299, hsa-mir-611, hsa-mir-30e, hsa-mir-1299, hsa-mir-29a, hsa-mir-19b-1, hsa-let-7c, hsa-mir-636,
hsa-mir-487a, hsa-mir-346, hsa-mir-660, hsa-mir-33a, hsa-mir-552, hsa-mir-1245b, hsa-mir-497, hsa-mir-569, hsa-mir-33b, hsa-mir-361, hsa-mir-144, hsa-mir-521-1, hsa-mir-193a, hsa-mir-516b-1, hsa-mir-519a-2, hsa-mir-564, hsa-mir-520g, hsa-mir-9-1, hsa-mir-630, hsa-mir-1202, hsa-mir-136, hsa-mir-575, hsa-mir-378a, hsa-mir-647, hsa-mir-103b-1,
hsa-mir-1247, hsa-mir-106a, hsa-mir-942, hsa-mir-514a-3, hsa-mir-134, hsa-mir-500a, hsa-mir-502, hsa-mir-640, hsa-mir-624, hsa-mir-335, hsa-mir-301a, hsa-mir-372, hsa-mir-4306, hsa-mir-197, hsa-mir-544a, hsa-mir-325, hsa-mir-125a, hsa-mir-485, hsa-mir-671, hsa-mir-155, hsa-mir-760, hsa-mir-484, hsa-mir-659, hsa-mir-551a, hsa-mir-550a-1,
hsa-mir-30c-1, hsa-mir-513a-2, hsa-mir-1305, hsa-mir-522, hsa-mir-532, hsa-mir-200b, hsa-mir-769, hsa-mir-19a, hsa-mir-7-1, hsa-mir-514a-1, hsa-mir-22, hsa-mir-329-1, hsa-mir-1302-6, hsa-mir-515-1, hsa-mir-1303, hsa-mir-92b, hsa-mir-941-3, hsa-mir-337, hsa-mir-498, hsa-mir-1231, hsa-mir-600, hsa-mir-26b, hsa-mir-577, hsa-mir-1322, hsa-mir-1256,
hsa-mir-320a, hsa-mir-744, hsa-mir-1287, hsa-mir-526a-2, hsa-mir-138-1, hsa-mir-1245a, hsa-mir-944, hsa-mir-2110, hsa-mir-339, hsa-mir-223, hsa-mir-550a-3, hsa-mir-101-2, hsa-mir-1271, hsa-mir-302b, hsa-mir-340, hsa-mir-191, hsa-mir-195, hsa-mir-302a, hsa-mir-424, hsa-mir-146a, hsa-let-7a-2, hsa-mir-378g, hsa-mir-25, hsa-mir-218-1, hsa-mir-1302-3,
hsa-mir-7-3, hsa-mir-26a-2, hsa-let-7g, hsa-mir-548a-1, hsa-mir-382, hsa-mir-601, hsa-mir-146b, hsa-mir-27b, hsa-mir-208b, hsa-mir-1293, hsa-let-7e, hsa-mir-520f, hsa-mir-539, hsa-mir-384, hsa-mir-521-2, hsa-mir-520e, hsa-let-7a-1, hsa-mir-622, hsa-mir-9-3, hsa-mir-520c, hsa-mir-885, hsa-mir-499b, hsa-mir-362, hsa-mir-377, hsa-mir-1302-8,
hsa-mir-128-2, hsa-mir-590, hsa-mir-105-2, hsa-mir-182, hsa-mir-3179-2, hsa-mir-488, hsa-mir-499a, hsa-mir-1260a, hsa-mir-23b, hsa-mir-9-2, hsa-mir-1301, hsa-mir-202, hsa-mir-141, hsa-mir-139, hsa-mir-548a-2, hsa-mir-320d-2, hsa-mir-181c, hsa-mir-614, hsa-mir-1469, hsa-mir-185, hsa-mir-15b, hsa-mir-378d-2, hsa-mir-582, hsa-mir-302f, hsa-mir-3179-3,
hsa-mir-29c, hsa-mir-138-2, hsa-mir-183, hsa-mir-371a, hsa-mir-517a, hsa-mir-1224, hsa-mir-135a-2, hsa-mir-505, hsa-mir-520b, hsa-mir-199a-2, hsa-mir-519a-1, hsa-mir-571, hsa-mir-135b, hsa-mir-153-1, hsa-mir-383, hsa-mir-655, hsa-mir-296, hsa-mir-4257, hsa-mir-662, hsa-mir-449b, hsa-mir-941-1, hsa-mir-520a, hsa-mir-298, hsa-mir-376a-2, hsa-mir-381,
hsa-mir-520d, hsa-mir-300, hsa-mir-29b-2, hsa-mir-3163, hsa-mir-512-1, hsa-mir-596, hsa-mir-1297, hsa-mir-28, hsa-mir-638, hsa-mir-30c-2, hsa-mir-567, hsa-mir-711, hsa-mir-200a, hsa-mir-135a-1, hsa-mir-767, hsa-mir-31, hsa-mir-181d, hsa-mir-216a, hsa-mir-302c, hsa-mir-663a, hsa-mir-548d-1, hsa-mir-605, hsa-mir-1290, hsa-let-7d, hsa-mir-1827,
hsa-mir-320c-2, hsa-mir-1-1, hsa-mir-544b, hsa-mir-411, hsa-mir-1273c, hsa-mir-124-3, hsa-mir-574, hsa-mir-513a-1, hsa-mir-637, hsa-mir-513b, hsa-mir-147b, hsa-mir-20a, hsa-mir-320e, hsa-mir-365a, hsa-mir-99a, hsa-mir-3179-1, hsa-mir-518f, hsa-mir-100, hsa-mir-1296, hsa-mir-449a, hsa-mir-635, hsa-mir-503, hsa-mir-491, hsa-mir-663b, hsa-mir-93,
hsa-mir-1183, hsa-mir-365b, hsa-mir-130a, hsa-mir-206, hsa-mir-1179, hsa-mir-194-2, hsa-mir-125b-1, hsa-mir-330, hsa-mir-1181, hsa-mir-21, hsa-mir-621, hsa-mir-194-1, hsa-mir-524, hsa-mir-378d-1, hsa-mir-1286, hsa-mir-1302-2, hsa-mir-550b-1, hsa-mir-652, hsa-mir-519c, hsa-mir-137, hsa-mir-18a, hsa-mir-374b, hsa-mir-190b, hsa-mir-152, hsa-mir-1227,
hsa-mir-18b, hsa-mir-199a-1, hsa-mir-203a, hsa-mir-654, hsa-mir-668, hsa-mir-632, hsa-mir-628, hsa-mir-323a, hsa-mir-92a-1, hsa-mir-181a-2, hsa-mir-513c, hsa-mir-1302-4, hsa-mir-450a-2, hsa-mir-196b, hsa-mir-34c, hsa-mir-214, hsa-mir-633, hsa-mir-658, hsa-mir-550a-2, hsa-mir-367, hsa-mir-3196, hsa-mir-431, hsa-mir-518e, hsa-mir-718, hsa-mir-1285-1,
hsa-mir-217, hsa-mir-198, hsa-mir-451b, hsa-mir-148b, hsa-mir-493, hsa-mir-509-3, hsa-mir-708, hsa-mir-527, hsa-mir-542, hsa-mir-320c-1, hsa-mir-302d, hsa-mir-1207, hsa-mir-1266, hsa-mir-147a, hsa-mir-432, hsa-mir-190a, hsa-mir-132, hsa-mir-516a-2, hsa-mir-625, hsa-mir-584, hsa-mir-451a, hsa-mir-181b-1, hsa-mir-151a, hsa-mir-320d-1, hsa-mir-99b,
hsa-mir-140, hsa-mir-301b, hsa-mir-215, hsa-mir-345, hsa-mir-1180, hsa-mir-1236, hsa-mir-617, hsa-mir-181a-1, hsa-mir-518b, hsa-mir-602, hsa-mir-592, hsa-mir-612
